Organism: Homo sapiens
Source: Gene Ontology annotations
Aspect: molecular function
Evidence codes: IBA biological aspect of ancestor; IDA direct assay; IMP mutant phenotype

Genes annotated directly (2):
- CAPN2 (calpain 2): enables, IDA (part of negative regulation of focal adhesion assembly; occurs in cytosol; has input PTK2; directly negatively regulates non-membrane spanning protein tyrosine kinase activity) PMID:39287113
- CAST (calpastatin): enables, IMP PMID:2407243; IBA

GO term: calcium-dependent cysteine-type endopeptidase inhibitor activity
Binds to and stops, prevents or reduces the activity of a calcium-dependent cysteine-type endopeptidase, any enzyme that hydrolyzes peptide bonds in polypeptides by a mechanism in which the sulfhydryl group of a cysteine residue at the active center acts as a nucleophile in a calcium-dependent manner.
Identifier: GO:0010859
Parent terms: is a cysteine-type endopeptidase inhibitor activity
